FOXP3 (forkhead box P3)
Homo sapiens, ChEA3 tissue library, retina

Content: genes co-expressed with the factor in samples of this tissue

Co-expressed genes (300):
SPANXN1, KIF4CP, PRAMEF31P, IGHV3OR16-16, CYCSP53, OR4C46, RP13-177J6.4, RP11-58A17.2, PA2G4P3, CDY2A, MTCO3P19, NPM1P2, RP11-507K13.4, AQP8, RPSAP7, RPL29P2, RPL23P10, REG3A, RP11-646E18.3, OR5W1P, AC013403.13, RP11-1006G14.5, OR11H5P, EEF1DP6, RP11-137P24.5,
OR2V1, DEFB106A, Z84721.4, RP11-158D2.1, ATP5MC1P7, AGGF1P9, TAS2R62P, MAGEA1, PRAMEF8, RP11-285M22.2, RP11-419M24.2, RP11-593F5.1, IGKV1OR1-1, IGLV3-17, AF238380.8, PIGPP3, CTC-457E21.7, SLC17A2, AC005255.6, SCGB1D1, IL25, RP11-960H2.2, TOMM22P3, PRAMEF10, KIR2DL2,
IGHV3-76, RP4-799G3.2, CDY19P, KRTAP23-1, RP11-564H18.1, OR10C1, IGHV3-79, OR4A50P, CTD-2060F24.1, AC006335.10, RP11-93O17.1, COX6B1P7, IGHVII-53-1, IGHVIII-67-4, PRAMEF29P, RP11-556I14.3, OR4A17P, GAPDHP17, HCG19P, OR5M6P, KRTAP13-2, RP11-93B21.1, OR5AP2, RP11-6B19.3, LLNLF-191E4.2,
RP11-17E15.1, BTF3L4P4, AC073465.2, OR7A11P, SAXO1, OR11M1P, RP11-51L5.1, AC006548.26, OR2AP1, ERICH4, CDY12P, CDY13P, OR1M1, PABPC1P9, KRT73, OR7E8P, ZYXP1, RP11-928F19.3, RP3-357I16.1, ELOCP15, ELOCP35, ELOCP8, ACE3P, KRTAP20-3, RBMY1F,
RP1-269O5.3, IGHV3-38, SULT6B1, OR4X2, AK6P2, OR5D15P, CTD-3187F8.15, OR10D5P, FAM166AP7, RP1-56K13.6, TP53TG3, WASF5P, OR10R2, UQCRHP1, OR7A15P, RP11-719L21.1, ABC7-481722F1.1, AC004866.3, KRTAP16-1, CTD-2343P13.1, USP17L23, MAGEB16, PANX3, CTD-2355J17.2, RP11-428G5.4,
AC009491.2, RP3-468B3.4, OR1S1, IGKV2-19, OTX2P1, RP11-434D2.8, YRDCP3, CHIAP1, OR2J2, RP11-740C1.2, RP11-529I21.2, MTHFD2P4, MTCO3P20, GRXCR2, OR5B21, RBM22P5, RP11-397D21.1, AC008746.9, RP11-12D5.3, SPATA31E3P, RBPJP7, CDY17P, IGHV1-17, IGHV3-52, IGHVIII-11-1,
IGKV2-36, IGLV3-31, RP11-473E1.1, RP11-493E3.2, RP11-69H14.9, RP5-905H7.6, CST11, LINC02914, PHKBP2, FRG2DP, RP5-1059H15.1, CDY22P, CTD-3020H12.3, UBE2Q2P8, PRAMEF15, CTA-369K23.1, BCLAF1P1, CRP, CTD-2008O4.1, RP11-93H10.1, OR51L1, RP11-332P22.2, OR5AP1P, GIMAP3P, OR4K12P,
OR8A2P, KRTAP9-3, KRT75, AE000658.25, PRM1, RP11-69L16.3, CIMIP4, OR2H5P, RP11-506B6.5, OR52K2, OR11I1P, MTND5P17, OR56A7P, RP11-96K14.1, DPPA3P2, OR10A5, MUCL1, FADS2B, RPL12P10, RP11-589F4.2, IGHV3-36, CTD-2350C19.5, RP11-182E14.1, RP11-81H14.3, RP11-638L3.2,
MRPS33P3, MRPL57P6, OR4K16P, OR2N1P, OR5AK2, AC019206.1, REG1CP, KRT77, RP11-388G3.1, OR14I1, RP11-796L2.1, OR2H1, KRTAP10-7, SCGB1D4, RP11-632K21.3, SERPINA11, OIT3, IGLV3-16, OR13K1P, RP11-415D17.1, VN2R9P, RP11-173M1.3, IL36RN, OR56A4, CDY6P,
SLC9B1P2, RP11-536C10.20, OR5M5P, OR7E108P, SPATA31F1, SLC25A20P1, TXNL1P1, MTCO2P6, TRAV8-1, RPP40P2, KCNJ1, PRR13P4, SSR1P1, C22orf42, RP11-23E10.4, CTD-2267G17.2, RP11-217F16.1, GPR55, OR7A3P, RP11-472G23.3, MTNR1B, MAGEB6B, CAPNS1P1, RPS12P27, NIPA2P2,
PRB3, KRT2, OR7E97P, TAF9P1, TAF9P2, RPL11P5, RP11-294C11.11, RP11-294C11.9, OR51A8P, GS1-590J6.2, RPTN, VN1R68P, ELL2P4, AC126365.1, PSMC1P6, OR11L1, RP4-800O15.3, KCNA10, RP11-56P9.10, ELL2P3, SALL1P1, RP11-552J9.6, RP1-127L4.10, NANOGP6, AC007064.25,
PRAMEF14, PUDPP3, RP11-196D18.2, RP11-244B22.7, RP11-414H17.2, RP11-576N17.6, AC245015.1, RCBTB2P1, RBMY1A1, IGHV3-29, RP11-587P21.1, CH17-223I5.1, IGLC6, KRT18P53, KRTAP9-10P, RP11-167H9.1, RP11-1O2.2, RP11-481K16.2, TGIF2LY, OR6S1, RP11-321E2.5, TARS2P1, TOMM22P6, RP11-1K3.1, OR2T11
